GO term: perinuclear endoplasmic reticulum membrane
Species: Rattus norvegicus
Database: Gene Ontology annotations
Description: The membrane of the perinuclear endoplasmic reticulum, which is the portion of endoplasmic reticulum, the intracellular network of tubules and cisternae, that occurs near the nucleus.
Identifier: GO:1990578
Synonyms: perinuclear ER membrane
Parent terms: is a organelle membrane; part of endoplasmic reticulum membrane; part of perinuclear endoplasmic reticulum
Aspect: cellular component
Evidence codes: IEA electronic annotation; ISO sequence orthology; ISS sequence or structural similarity

Genes annotated directly (4):
- Dgat2 (diacylglycerol O-acyltransferase 2): located in, ISS; IEA; ISO
- Mogat2 (monoacylglycerol O-acyltransferase 2): located in, IEA; ISO
- Pik3r1 (phosphoinositide-3-kinase regulatory subunit 1): located in, ISO
- Mogat3 (monoacylglycerol O-acyltransferase 3): located in, ISO
